Transcription factor: ZNF479 (zinc finger protein 479)
Species: Homo sapiens
Database: ChEA3 tissue library, osteoblast
Content: genes co-expressed with the factor in samples of this tissue

Co-expressed genes (300):
CHCHD4P2, RP11-158I9.1, CYCSP11, AC018880.1, DEFA6, GS1-466O4.5, MTCO2P25, RARRES2P9, RP1-57E3.1, RP11-12D5.6, RP11-626K17.5, TAAR3P, OR4G3P, KRT125P, OR5AH1P, BNIP3P30, GK2, SSX9P, RP11-157L3.3, TRBV6-9, DEFB125, CT45A7, OR4K4P, RP11-432M8.1, LALBA,
DYTN, CTD-2593A12.3, OR8G1, RP13-228J13.9, EEF1A1P40, RP11-702M1.2, OR2W2P, NANOGP6, PRAMEF9, ZNF72BP, KRT18P8, RPL7L1P4, FUT5, SIGLEC29P, RPL29P32, LSM3P4, RPL17P1, RP11-1324A7.2, PRNT, HAUS4P1, KIR3DP1, EIF4BP4, RP11-707M1.1, RP11-375A20.1, AKAIN1,
GPR101, RP11-1081L13.3, BCAP31P1, VN1R78P, RP11-432M8.15, RP11-746P2.6, WBP1LP10, OR10A7, RP11-6C10.1, GAPDHP36, GM2AP1, CES5A, NGB, RP11-758I14.3, CCDC182, KRTAP21-1, RP11-33E15.1, VDAC2P2, CD1A, RPL23AP84, CTC-507E12.1, RP11-552E4.3, HMGA1P5, OR6C5P, CTD-2126E3.5,
NCR2, SALL4P6, HMGN2P32, CYCSP32, RP1-228P16.7, KRT8P21, TRBV9, POLD2P1, RPL34P26, AC104451.2, ASS1P7, KPRP, KRT73, BIN2P2, OR7E29P, RPL39P, RP5-1047A19.6, ANKRD20A18P, OR6F1, TRGVA, FAM166AP10, PRSS45P, RP11-809N8.5, GCNT1P4, MARK2P10,
YWHABP1, KRT6C, KHDC3L, RPS7P7, TNPO1P2, RP11-432M24.4, ATP5PBP2, AKR1B1P6, ARIH2P1, PIEZO1P2, SLC25A5P6, AC139085.2, RP5-937E21.8, SERPINA13P, RPS11P1, PNLDC1, FYTTD1P1, USP17L15, CDC14C, SCML2P1, SETP9, MTCYBP24, DUTP3, KRT18P24, TUFMP1,
PAICSP4, AC009517.2, AC213203.1, RAD23BP3, SUCLG2P2, RFPL4AP1, RP11-359H18.2, SPANXN1, AC018735.1, SNRPCP4, RP11-204K16.1, HNRNPA1P13, BPIFB6, AC016700.6, RPL5P31, RPS18P1, FMR1NB, RP11-671E7.1, USF1P1, AC016894.1, KRTAP4-7, RP11-506B6.5, RP11-941H19.2, RP11-223J6.1, OR1C1,
TECRP2, SMARCE1P2, CCT8L2, RAD23BP1, CDCP2, RP11-592H6.3, NPM1P47, CFHR4, RP1-138B7.6, OR5B21, EIF4A1P5, RP11-173A6.2, PDIA3P2, FFAR1, RP11-386M24.1, CACNG3, APOA5, HNRNPA1P9, AC092013.1, AC079325.6, RP11-244K5.7, CTD-2516K3.3, PRR25, RP11-147L13.7, CSTP1,
NXF4, TRAF6P1, DPRXP3, RPL12P44, PTGES3P3, FARSBP1, CACNG5, RP11-340C20.3, PEBP1P1, PRSS50, RP11-635O16.1, H2BC16P, RPL29P30, RPL18AP2, CACYBPP3, PSMC1P6, NDUFA3P3, THAP12P3, CTSLP8, MKRN4P, RP11-755J8.1, RP1-121G13.3, CLEC4F, RP11-1042B17.4, MRPL49P1,
HMGN2P27, AC016292.3, RPEP4, MRPL2P1, MRPS18AP1, GLDCP1, IGKV2-29, KRT18P33, RP11-548K12.2, RPSAP40, RP11-404K5.2, RP11-566K19.8, RP11-50B3.1, RP11-268I9.1, NT5DC4, RP11-109N23.1, RPL31P12, KRT77, INHBC, PIP5KL1, CTD-2547E10.3, RP5-875H3.2, RP11-510P12.1, RP11-662B19.1, HTR3D,
RP11-265D19.6, RPL23AP11, ERFE, MBOAT4, AC006026.1, ZP3RP, TTC38, HMGN1P24, RP11-104G3.7, EIF5A2P1, SMPD4P2, HMGB3P17, ADCYAP1, HTR7, PHKG1P2, XXBAC-BPG111L9.8, MED15P5, MROH2B, TGFB3, RPL30P4, AC024937.2, ADAM30, AC007881.4, RP11-605F14.2, AC108938.3,
MAP3K3, CRYGN, RP11-46I8.1, FCGR1CP, AC013429.5, CCL4L2, KB-1572G7.5, COX6CP1, AC104978.1, RP11-307E17.9, RPL21P2, LIPI, RPL7P8, OLFML3, NRBF2P2, PRB3, RANP3, IFNA5, MTND4P13, ACSM5P1, CTD-2186M15.1, KRT17P1, KRT75, MLNR, RP11-378J18.10,
RP11-815J4.6, BDP1P, FAM78A, IGHEP2, TRBV26OR9-2, RP11-236P24.1, NFYAP1, NHSL3, EDAR, MTND5P18, CLEC10A, SLC25A15P5, ATOH1, RPL23AP14, AOX2P, ELOCP31, RPIAP1, CTB-54O9.9, RP11-548N1.1, TRBV26, CRB3, RAET1K, RSL24D1P8, RP11-989E6.11, SSX6P
